Cdx2 (caudal type homeobox 2) (part 2 of 5)
Mus musculus, TFLink, small- and large-scale evidence

Targets, continued:
Phb2, Fbxo38, Dpysl5, Sp4, Wnt16, Gna12, Mrpl37, Pdcd4, Snrpf, Mmaa, Zfp947, Rgmb, Eif3a, Dok7, Paqr3, Med28, Calr4, Dspp, Zfp985, Cbx4, Cypt12, Ing1, Vnn3, Rnf121, Ndufb6,
F5, Cpt1a, Slc2a3, Minar1, Nosip, Hars2, Fbf1, Gm5444, Cacng7, Cyp2c50, Mypn, Zfp623, Shisa9, Sowaha, Mtrf1l, Idi1, Vxn, Wdr5b, Smarcd1, Mtarc2, Tnfsf11, Krabd3, Ankrd28, Itm2c, Lin37,
Plcz1, Otx1, Pgpep1, Ccdc62, Gm10750, AY074887, Nphs1, Magohb, Arr3, Grk2, Krtap24-1, Mroh7, Ptprz1, Ubac2, Cadps, Trp53bp1, Tcf19, Slc25a15, Hacl2, Erlin2, Orc5, Tspan3, C1qa, Pum1, Them6,
Fam53a, Ccnd3, Hectd4, Tent5b, Eif2a, Gm44501, Nme8, Ppib, Ildr1, Asic3, Arnt, Mtf2, Tnfrsf23, Inpp5f, Fhl5, Klf9, Mrm3, Ubqln2, Pomgnt1, Tgfbrap1, Arhgap40, Hyi, Vmn2r78, Gal3st1, A930009A15Rik,
Ralyl, Rbl2, Msh2, Tmprss11g, Slco5a1, Ccdc77, Srsf6, Ube2i, Zfp174, Plscr3, Tnfrsf26, Cntnap4, Bbc3, Tbc1d13, Tepsin, Ptpn13, Dnah7b, Tigd2, Traf4, Sart1, Fbxw20, Or3a10, H2-T10, Mau2, Fer,
Vmn1r63, Rcn2, Myg1, Renbp, Zfat, Gnmt, Arhgap25, Rttn, Enpp3, Rai1, Dip2c, Sec16b, Nuak1, Bsg, Snap29, Klhl11, Surf6, Edem1, Gabra2, Fndc7, Rabl3, Mthfsl, Capn7, Lrrc7, Gpkow,
Sgce, Gab3, Pcmt1, Lsm1, Ccr7, Nampt, Armc1, Or5g23, Nufip2, Cops8, Naaa, Wdr7, Dsg1a, Snx30, Pklr, Myo5c, Rbm12, Cth, Rnft2, Cbr4, Pld3, Dcc, Ube2d1, Nolc1, Polg,
Ankrd22, Pex10, Wsb1, Spanxn4, Alx4, Ube2q2, Rbpms2, Ttll8, Igtp, Rpl8, Thsd4, Ptp4a1, Atp5mc1, Crnn, Rpap3, Smco4, Eras, Ntn4, Edf1, S100pbp, Sh3tc2, Polr2f, Ppp1r1a, Cst12, Abi3bp,
Polr3f, Zmynd19, Tpm4, Ugt1a6a, Prr30, Smok3a, Aimp1, Slc10a6, Rab2b, Slx1b, Tshb, Tecrl, Gmds, St8sia5, Nceh1, Cyp2c23, Adam15, Ppp1r35, Psen2, Tcf25, Hepacam2, Vmn2r113, Rgcc, Pcdhb10, Ltf,
Lrp1, Hey2, Lzic, Por, Zscan25, Krtap2-22, Ermardl2, Spc25, Cfap36, Cdh26, Cpxm2, Glipr1l1, Cd300ld2, Gpd2, Mrgpra9, Rbm18, Adgb, Fance, Wwtr1, Zbtb25, Zbtb11, Vmn1r80, Spink14, Or8g19, Irf2bp2,
Vmn1r8, Rcn3, Slc6a13, Prodh, Cst11, Mgme1, Tlcd2, Cc2d1a, Megf11, Vmn2r16, Ttc13, Cdyl2, Mars2, Gpr33, Fam117b, Rhbdd3, Zfp503, Clcn3, Shc3, Mtmr9, Rab1a, Dpp7, Zfp653, Orai2, Vps4b,
Adam29, Cfap210, Mterf3, Ceacam12, Lhfpl2, Anxa4, Ppp3r2, Pdzph1, Mmp16, Tas2r113, Snrpa, Mt-Cyb, Snn, Or13l2, Lgals9, Cwc22, Tox3, Pcbd1, Mettl2, Fzd5, Trav16d-dv11, Vmn1r33, Vcp, Cdh3, Washc4,
Rit2, Htra4, Zswim7, Krit1, Prmt9, Bdnf, Gab1, Fstl1, Nat9, Clvs2, H1f3, Ofcc1, Hax1, Mnd1, Emc7, Rell1, Btbd10, Kansl1l, Gprc5b, Kat7, Cacna1c, Gnat3, Rgl1, Tmem213, Epsti1,
Pdc, Zfp677, Semp2l2b, Ahsa1, Zfc3h1, Aven, Vmn2r61, Defb29, Sat1, Eif2ak2, Snurf, Gemin6, Plp2, Tnnt2, Slc23a1, Clcn5, Prss32, Eed, Ppp1r3b, Irf1, Dock1, Jkamp, Plekha3, Fam32a, Ankrd46,
Adam23, Slco1a8, Col24a1, Urad, Morn4, Drc1, B3gnt8, Cage1, Ccdc74a, Sit1, Hook2, Zfp213, Dlat, Sdsl, Maged1, Morn3, Pamr1, Fnip2, Gpr179, Pard6g, Haspin, Mapkapk5, Vmn2r42, Eif4enif1, Arb2a,
Pigf, Crlf2, Psat1, Mta3, Cds1, Ankrd11, Ciroz, Mpg, Zfp707, Klhl13, 2310033P09Rik, Neurod4, Sval3, Trdmt1, Arid3a, Foxp2, Mtap, Clca3a2, Ppp1r16a, Pdha2, Tmem258, Usp46, Cdk5r1, Setd1a, Psma1,
Oxnad1, Kifc3, Zfp746, Nme6, Dnai4, Pmf1, Pik3c2b, Psmd11, H2al3, Opa3, Klhl12, Ktn1, Tmem94, Max, Sh3bgrl2, Cfap298, Vwc2l, Rnf122, Paxbp1, Or2t1, Tmc8, Pprc1, Larp1b, Dbx2, Pycr2,
Colgalt1, Yif1a, Cep95, Ces2c, Zfp764l1, Cdh5, Cald1, Atf6, Txnl4b, Eps15l1, Ywhaq, Dnah7c, Ube2d2b, Foxn3, Herpud1, H2al1o, Plxna2, Anks4b, Gadd45a, Vsig8, H2-M10.4, Pias2, Elfn1, Banf1, Sdr42e1,
Pgm5, Tmem167b, Zdhhc21, Sirpd, Acot5, Rnf39, Smim24, Gm14444, Or5p76, Neurod6, Dlx2, Eefsec, Cldnd1, Usp36, Slc25a1, Fbxl2, Rad51b, Uqcc1, Ddx19b, Adnp, Rbm46, Traf7, Kcnn4, A2m, Tdrp,
Ehbp1, Ywhah, Tril, Tnfrsf11a, Rps17, Ogfod3, Nrsn1, Arhgef19, Cyp2a12, Fam178b, Zfp119a, Tmem115, Zfp735, Marchf5, Polk, Arsj, Lmx1a, Isca2, Camk1d, Obox5, Vps53, Tspan15, Crem, Ggta1, H2-T27,
Selenow, 2700049A03Rik, Fut2b, Prepl, Tcte3, Vgf, Skor2, Acads, Mrnip, Kcnb2, Tarbp2, Nav2, Tcl1b5, Ncoa7, Tdp2, Mtx1, Atp5f1a, Fgf18, Mtmr7, Syt12, Cenpb, Ccl12, Lrrd1, Dctn6, Runx3,
Tcf20, Itln1, Flii, Noxa1, Nudt22, Trmt112, Lpcat2, Phactr1, Ct55, Nemp2, Ckap2l, Or5j3, Fancm, Plxdc1, Ltbp4, Fgf6, Chrd, Polr2e, Gm12689, Snrnp25, Zfyve28, Sh3bp5l, Nop2, Nmd3, Or8s10,
Srd5a2, 4933402D24Rik, Gpn1, Zfp426, Sod1, Dcdc2c, Epha7, Unc80, Tubg2, Nucb1, Ybx3, Rnf113a2, Ptprq, Gmnc, Maco1, Nup160, Vmn2r60, Or5b24, Pate6, Gm5082, Naca, Dnase2b, Slc35g2, Adam8, Mst1r,
Akap1, Rslcan18, Mrps11, Ldb1, Scrn3, Tjp3, Ttc39d, Carmil3, Or5b113, Izumo3, Atp6v0a1, Arap3, Ncaph2, Cdkl1, Foxred2, Net1, Gabra3, Vps26c, Slc36a1, Cyp1b1, Defb11, Icmt, Gtf3a, Kcnj1, Ccdc9,
Zfp981, Hdgf, Crybb1, Bcr, Napb, Lix1, Cfhr2, Prkcz, Zcchc8, 1700128F08Rik, Zfp799, Rtl6, Cacna1i, Gon4l, Lmtk3, Rhob, Abraxas2, Sptan1, Abcg5, Art5, Or52h2, Nsun2, Traf1, Hmgn1, Dzank1,
Gsk3b, Tab1, Cnpy2, Mtch1, 4933411G06Rik, Birc5, Pcdhga3, Spef1l, Serpinb3c, Pcdhb2, Ccdc51, Mtrex, Gm17571, Gm10797, Ccdc177, Me2, P3h4, Klhl22, Acvr1b, Mgst3, Macir, Tbc1d12, Adgrl3, St3gal3, Cby1,
Afmid, Rffl, Smr2l, Bbs1, Ogn, Mapda, Naa80, Tifa, Ly6m, Unc5b, Tacc1, Fscb, Prap1, Wdr24, Gm5141, Sema3d, Snapc3, Cyct, Tnrc6b, Tcp11, Ceacam1, Mamdc2, Gcat, Dhodh, Madd,
Sema4a, Ndufa11, Or7e173, Eif5b, Slc60a2c, Kcnt1, Gltpd2, Krt28, 4933402N03Rik, Gstt2, Gm5617, Thg1l, Cps1, Card10, Eif3i, Lyzl1, Or11m3, Mapk7, N4bp3, Ago3, Nbas, Pcdh18, Pik3r6, Neu4, Or5p81,
Glyr1, Mrgprb8, Dstyk, G2e3, Msl2, Ccl9, Grk5, S100a8, Setmar, Scly, Nckap5, Fbxw11, Prr27, Nob1, Fbxo3, Polr3d, Rps6kb2, Zfp936, Vps8, Acsf3, Dmrta2, Cfap144, Ero1b, Pkia, 2200002J24Rik,
Ogfr, Zkscan16, Nxpe2, Tm4sf5, Mlip, Snapin, Ube2w, Trim46, Pttg1ip, Neurl1a, Map1b, Tmem52, Cdkn2aip, Pramel14, Rps6ka6, Gabpb2, Slc6a2, Tcp10c, Kank1, Babam1, Ntan1, Lars2, Plbd2, Lsm5, Otud4,
Rbsn, Itgb1, Smpd4, Emg1, Blzf1, Fam110d, Gm27029, Fbxo11, Exo1, Smim13, Smarcd3, Kif3b, Mfsd2a, Chn1, Kif14, Aurkc, Gm20715, Nr4a1, Ccr2, Patl2, Ttc22, Tppp, Or5ak24, Cd38, Riok1,
Scfd1, Cdc42ep5, Gm9881, Mrgbp, Bambi, Rad50, Tdrd7, Tmem135, Elmo3, P4ha1, Gm5600, Plcl1, Sertad2, Cryzl1, Pcdhb18, Ids, Eci1, Alk, Nelfa, Cadm3, Gcg, Hoxb13, Tnfaip6, Creld2, Dram2,
Tzmp1, Hmgxb3, Kcnc3, Mmel1, Zfp874b, Med24, Gprasp2, Tmem205, Eif4b, Mpc2, Gpr15lg, Kif7, Foxi2, Or6c76b, Brip1, Tnk1, Vps51, Rtn4, Piwil4, Stk3, Timm17b, Atxn7l1, Jam3, Srd5a3, Myom2,
Zfp791, Rusc2, Cables1, Stn1, Ppp1r15a, Dynlt3, 4930522L14Rik, 6820408C15Rik, Mrps7, Dnaja2, Ccne1, Mospd1, Hspb3, Fezf1, Vsnl1, Pdgfra, Hoxb1, Chchd7, Tjp2, Ces1a, Gnat1, Nyap2, Wdr75, Fam76a, Plxnc1,
Rarres1, Bcl7b, Gmeb1, Sytl5, Mars1, Thpo, Mrpl38, B230307C23Rik, Hnrnpk, Pola2, Ubr7, Bicc1, Tecpr2, Cyp3a16, Klk1b22, Ikzf3, Fut10, Timp2, Gm3149, Fam89b, Abca1, Ccng1, Paqr8, Rpl34, Hcfc1,
Fthl17a, Gm17728, Gm10722, Syngap1, Pgap3, Bid, Ndufa2, Il31, Polr2l, Ccdc163, Zfp384, Txnrd3, Gipc2, Vipr1, Kbtbd13, Or4x18, Ifit1bl1, Banp, Rdh16, Igf2, Eef1g, Lztr1, Cep43, Irag1, Slc35b1,
Ccdc126, Cxxc5, Ly6c1, Or51s1, Atf3, Slc25a27, Prune2, Calr3, Mtif3, Adap1, Vmn1r13, Abca9, Pear1, Cpped1, Gm2897, Faim2, Chfr, Ccser1, Pdxp, Armc3, Tbx5, Cog7, Cpd, Gpt, Tgfb1,
Arf2, Ndufab1, Klrb1f, Cspg5, Cubn, Iqgap2, Polr3h, Septin7, Tbc1d2b, Polr1has, Cul5, Pnp, Lap3, Phka2, Foxf1, Rap1a, Nmt1, Atp9b, Osbpl2, Blvrb, Zfp13, Khsrp, Celsr2, Vmn2r72, Usp5,
Tmed3, Ubap1, Trappc13, Mis18a, Abcc8, Dnajc4, Ifitm3, Nudc, Efhd2, Rgma, Tfcp2, 4930596D02Rik, Cpne5, Arhgap5, Rps6ka1, Pgrmc1, Pum2, H2ac4, Sprr3, Myo3a, Or6c214, Vmn2r57, Or7g16, Sod3, Dimt1,
Mrps9, Ptprn2, Eef1b2, Map3k7, Ino80b, Mid1ip1, Scrn1, Snx19, Tfrc, Pusl1, Vmn1r175, Hbb-bs, Ppp3r1, Pcgf6, Tsr1, Cnot11, Lpin3, Lonrf3, Wdr33, Gm10782, Ube3c, Mrpl14, Klra7, Pnpla3, Rhbg,
Rtn1, Son, Slc44a4, Kat6b, Kdm7a, Pcp4, Myc, AW551984, Rasd2, Trim25, Rela, Znrd2, Dusp11, Tmem209, Herc6, C1ra, Lep, Ldha, Gck, Actr10, H2-K1, C1ql4, Orc1, Gemin7, Crct1,
Pcsk1, Nwd1, Igkv4-80, Ano3, Pou2af1, Ttc17, Gm9956, Barx2, Khdc1a, Slc30a7, Nfrkb, Plxnb2, Kif18a, Des, Lrrc8e, Vmn1r86, Or2t48, Arl2bp, Slc7a8, Usp37, Sox15, Cul4a, Acer1, Cyp3a59, Igf1,
Ss18l2, Ppp2r2b, Eral1, 3100002H09Rik, Asb3, Rab33a, Fam72a, Spink13, Bet1l, Spata19, Cnrip1, Pramel28, Rap2a, Commd10, Ift70b, Setx, Sec16a, Creb3l4, Cbr3, Tnfrsf14, Ccnf, Cipc, Mapk6, Pef1, Zc3h18,
Slc25a3, Mon2, 1700034E13Rik, Cd200l1, Triml2, Arhgef12, Cnksr2, Preb, Tnik, Vti1b, Ubn1, Nol4, Cmss1, Mrpl44, Blnk, Ankrd9, Atp23, Piezo1, Kiaa0100, Gpr85, Tspyl3, Vil1, Dennd1b, Atp8a2, Trak1,
Mapk1ip1, Nxt1, Vmn1r218, Nr2c1, Zfp949, Ccdc175, Sgpp1, Slc35g1, Tlnrd1, Slc5a8, Gm17542, Diaph1, Tiam2, Ecrg4, Fh1, Tenm1, Cdr1, Vmn2r58, Trim38, Fam76b, Yae1d1, Siglecg, Arhgap17, Abhd17c, Wdhd1,
Or7c70, Vmn2r11, Mrps35, Mcat, Tbc1d31, Gria3, Prok2, Rraga, Sardh, Osbpl11, Ndufs5, Dmxl2, Tcp10a, Muc2, Zfp65, Plpp5, Trappc10, Nlrp14, Toporsl, Cyp2c68, Sst, Clcn1, Cacng4, Pkd1l2, Sac3d1,
Trim2, Gstm7, Vmn1r201, Maneal, Tldc2, Zfp367, Ilkap, Acnat1, Eml2, Taf3, E230025N22Rik, Fto, Klhl1, Liph, Washc3, Pdcd2, Zfp26, Dnajb12, Trim12c, Rnf44, Zfand5, D1Pas1, Rrbp1, Ccn4, Gm3646,
Lgals7, Clstn3, Kctd15, Rpp21, Zrsr2, Efcab11, Gm43302, Pggt1b, Dcaf15, Hdgfl1, Dennd6a, Celsr1, Mgst2, Deptor, Fxr1, Rassf2, Abce1, Tbc1d19, Gsn, Kdelr3, Kcna5, Map4k4, Ube3d, Arf3, Acad11,
Pqbp1, Dgat2, H2bc14, Col11a1, Hdac8, Tmtc2, Mtcl1, Nr2e1, Lrfn3, Atp6v0e2, Pglyrp2, Mical2, Myt1, Hsph1, Prrc1, Wwp1, Nsmce4a, Rnd2, Aldh16a1, Tmem238l, Hdgfl3, Swsap1, Ctse, Coprs, Trim42,
Cars1, Dld, Rp9, Lyrm9, Or10j3b, Shank3, Atxn7, Myadml2, Scaf8, Wnt10a, Hsd17b10, Tmem106b, Tcf23, Kcp, Ska2, Ndufaf7, Ankrd68, Fst, Tmem196, Ctr9, Abca8b, H2-T25, Aamdc, AU040320, Dapk2,
Zfhx3, Bcs1l, Faim, Aacs, Zfp618, Ces4a, Snx13, Mtfmt, Snd1, Cideb, Pdxdc1, Mocos, Eva1b, Nipal3, Dnajc11, Mlkl, Kcnk18, Clec16a, Id2, Madcam1, Rnf141, Arl8b, Crbn, Rnf186, Asb2,
Mylk4, Chrna10, Bfsp2, Zfp52, Zfp335, Mcoln1, Smim29, Ppp2r3c, Abtb1, Scamp4, Lypla2, Bsph2, Pknox2, Sqstm1, Acad12, Poc1b, Ccdc116, Ssxa1, Chl1, Col5a3, Mybl2, Acad10, Tmem198, Shkbp1, Txk,
Opn1sw, Prr14l, Maoa, Lpo, Srprb, Pctp, Plekhg2, Gabrg1, Arfgef2, Otub1, Zfp980, Ksr1, Lin7c, Braf, Ddr1, Slc44a3, Arf6, R3hcc1l, Brix1, Dnajb11, Pole, Timm21, Cbl, Fgl2, Defb19,
Slc7a4, Slc22a16, Clec4a4, Hnf4a, Rpa3, Slc10a5, Mbd5, Or6c219, Cryz, Ctso, Tmem145, Bpnt1, Jakmip1, Gtf2h2, Ankrd40, Pgm2l1, Jrkl, Magi1, Arhgef28, Epb42, Klhdc2, Supv3l1, Ibtk, Zfp36l2, Adamts5,
Lgals12, Tmem232, Vcpkmt, Abca2, 4930519G04Rik, Nedd8, Prdx1, Ppif, Ankrd7, Cspp1, Tbx18, Rev3l, Adrm1, Scg5, Golga1, Gm94, Efcab10, Mcph1, Rwdd2a, Zfp266, Cd177, Svopl, Gtpbp8, Gfpt1, Eif4e1b,
Gm17720, Mtif2, Ift80, Eif2d, Cep97, Ino80e, Wnt4, Miox, Phip, Unc45a, Gm20441, Erbb4, Lrch4, Rcan2, Nox3, Aspscr1, Nr2f1, Samd4, Ier3, Glmn, Hsd3b3, Ankrd69, Pigw, Cdh20, Hscb,
Ston1, Srr, Cd83, Col18a1, Myl6b, Cfap69, Enc1, Sptlc2, Ctdspl, Hpse, Fam91a1, Osbpl8, Fhip2a, Clu, Acy1, Bhlha9, Naxd, Lig3, Slc26a2, Samd13, Klf10, Hs3st3a1, Cfap74, 9430069I07Rik, Fan1,
Mettl13, Zfp654, Kdr, Smlr1, Fbxl4, Hadhb, Ppp1r12b, Ipo4, Rbm6, Slc5a2, Bub1, Scel, Hip1, Ssu72, Ccdc14, Foxe3, Foxd1, Vmn2r23, Papola, Rbpj, Slc22a27, Dynlt1, Zscan22, Mug2, Rabl2,
Kif23, Ice1, Or14a258, Mamdc4, Zfp961, Or4b1, Eif4e3, Ninl, Cox8a, Postn, Cnst, Cntnap2, Tmem247, Plb1, Pced1b, Trim11, Mfsd11, Tnfrsf8, Tmem54, Spg21, Vmn2r27, Mphosph8, Eif3c, Coq2, Tnk2,
Dzip3, Ccdc88b, Tas2r104, Ccl27a, Cyp24a1, Fastkd2, Usp9x, Rtkn, Trpc4, Ckb, Ranbp17, Gm49948, Rab11fip5, C130073F10Rik, Btbd8, Adam6a, Ptges3, Adamts17, Pgp, Lbx2, Hmgcll1, Micu1, Cul3, Rpl35a, Klf14,
Sh3rf3, Nlrp4c, Ttn, Sorbs1, Ccdc124, Desi1, Cracd, Eif6, Prpf18, Nkain2, Izumo4, Slc44a1, Cnnm2, Zscan10, Cdca5, Mybpc2, BC025920, Vwa7, Eeig2, Cwc15, Sdcbp2, Adgrg2, Hmgcs1, Ercc3, Atp2c1,
Gm1553, Pdhx, Babam2, Churc1, Wasf3, Gm6020, Gm17067, Gpr45, Or7g25, Gstm1, Tnn, Srek1, Dnajc28, Pdcd7, Gpat4, Ddx39a, Dnajb14, Slc9a4, Gpr3, Cadm1, Ruvbl1, Slitrk5, Smim30, Trav1, Zdhhc23,
Abca15, H3c2, Bhlhe41, Rbks, Camta1, Vmn2r83, Rtl8b, Foxo6, Dmrt2, Tmed6, Or10a5, Ttc32, Mterf4, Ctnnd2, Ogfod2, Ubfd1, Antxrl, Eci2, Trem3, Magea13, Tars3, F8a, Nxpe4, Fcgbp, Crybg1,
Hcn1, Plet1, Elmo2, Xpo4, Pdia6, Cct8, Gpc6, Nox1, Slc9a1, Cd3e, Upp1, Ddx25, Nr3c2, Pnrc2, Zfp105, Or12e8, Lactbl1, Zfyve19, Pigx, Akr1c19, Pex7, Rac1, Zfp113, Shisa3, Slc38a6,
Gvin1, Syna, L3mbtl4, Tceanc2, Ap3m2, Dgke, Inka2, Epb41l1, Rad1, Slc1a7, Ift27, Tgfbi, D3Ertd751e, Hsd17b3, Gm28778, Comt, Zfp62, Sdhaf4, Cyp2c37, Ankrd6, Zmat1, Ctnnbl1, Dbil5, Nova1, Ppip5k1,
Arl11, Pip4p1, Clybl, Arhgap26, Chtf8, Thbs4, Mepe, Chmp4b, Lefty2, Or4d11, Rabep1, Chrm3, Eng, Nat10, Emd, Tmem38b, Tsr3, Cdk13, Paip1, Vim, Gtf2h1, Vrtn, Mvd, Mdp1, Dnajc25,
Plcxd2, Cldn23, Nudt9, Abcc2, Cox7b2, Ddx18, Uba5, Zfp872, Gyg1, Htr3b, Zfp207, Gpr6, Atp6v1e1, Jade3, Ppp1r11, Bccip, Gm10283, Lsamp, Aipl1, Btbd7, Alas2, Lrwd1, Ep400, Cyp2b19, Fam161a,
Vps13b, Plekhh2, Mrps18b, Fbxo9, Fmnl3, Rimbp2, Snx12, Tia1, Kif2c, Slc18b1, 4930550C14Rik, Macc1, Vkorc1l1, Usf3, Kbtbd12, Mas1, Pard3b, D2hgdh, Gnb2, Ripk4, Cebpb, Unk, Ift20, Tigd5, Samd1,
Fbxo28, Slc47a1, Plbd1, 4931422A03Rik, Lrrc18, Pgk2, Tprkb, Mrpl27, Or10d4b, Zc3h12b, Rlim, Atox1, Slco6c1, Or5k15, Dennd10, Rbp7, Gle1, Erich1, Abcb5, Peli1, Marveld2, Ift43, Wbp2nl, Prkar1b, Ifi35,
Clec14a, Cyp2b23, Rnasek, Zfp592, Usp20, Phgdh, Ccnl2, Cd200, Dlgap1, Gapvd1, Ldlrad4, Ralb, Ube2t, Ik, Tsen15, Abcb1b, Sspn, Kcnk12, Zfp317, Rbm48, Resf1, Arhgap12, Zdbf2, Ghsr, C3ar1,
Alg10, Aida, Mrps22, Gm11992, Rpl7, R3hcc1, Adk, Dut, Leo1, Dolpp1, Mycbp2, Pot1a, Psmd3, Patz1, Hlcs, Or8b42, Gipr, Gfra1, Mthfd1, Lrig1, Thap4, Focad, Slc18a1, Dcp1b, Col8a1,
Col13a1, Znhit1, Fgfbp1, Ppp1r9b, Sdhaf3, Ddx24, Wfdc1, Gas1, Zc3h7a, Tent4b, Or8d23, Tmpo, Gm10217, Gabarap, Cep76, Rab26, Pigt, Ssh2, Fbxo31, Rb1, Zfp644, Brf2, Psg18, Higd2a, Slc28a2b,
Or14j6, Mlxipl, Rbm26, Rnf17, Upk3bl, Nit2, Eif1, Rap2b, Socs2, Or5ak25, Clvs1, Cyp2c39, Fabp12, Pcdhga9, Gm11168, Dgcr8, Adamts1, Ldhc, Cep250, Cct7, Ggt1, Nudt3, Gm10295, Pelp1, Igfbp4,
H2ac18, Khnyn, Fem1a, Usp24, Gan, Zfp101, Vmn1r238, Mmp12, Grm7, Mmp23, Pogk, Ccbe1, Celf3, Alg9, Esx1, Tle5, Trappc8, Garin1a, Nvl, Tshz3, Rfx8, Vmn2r90, Otol1, Icosl, AW146154,
Slc43a2, Slit1, Srp14, Fndc1, Epha2, Mib2, Amn, Uhrf2, Dgat1, Nell2, Dnttip1, Thrb, Sh3glb1, Hsd17b7, N4bp1, Slc17a2, Cep20, Tox, Ndufa1, Sgpp2, Det1, Zfp1006, Ppa1, Bms1, Eva1a,
Abcb7, Lipg, Pla2g6, Cyp26a1, Prdx6b, Dsc2, Or10n1, Zbtb46, Tp63, Gkn1, Cldn3, Pdcd11, Smc4, Prlr, Pold2, Slc12a2, Anxa3, Ltbp1, Trim6, Dnajb5, Glo1, Tpst1, Fbxo4, Nucb2, Pou2af3,
Brms1l, Ces3b, Taar6, Snx3, Ubxn7, Or11g26, Cdx1, Or9i1, Myh7b, Mkrn2, Ihh, Rsph10b, 9130008F23Rik, Stard4, Isca1, Cd9, Defb37, Tbc1d21, Or7g32, Twsg1, Heatr6, Farsb, Sell, Parp9, Chrm5,
Pkp1, H3-3a, Cacng3, Tmem45a2, Rer1, Zfp277, Atp11c, Tamm41, Reep1, Tle3, Zfp781a, Ctnna3, Pgm1, Tbx22, Fosl1, Baat, Smad2, Tmem63a, Zbtb1, Ddx56, Fam3a, Popdc1, Pkp3, Morn1, Hpcal4,
Tmprss12, Clip4, Tmem182, Hnrnpf, Dcun1d5, Cdk5rap2, Or8d2b, Naa30, Pramel11, Ccng2, Ptbp1, Myh2, Mrps23, Kremen1, Fpr-rs7, Ca15, Noa1, Fcamr, Cops7b, Naip6, Ceacam13, Nbeal1, Arfgap1, Med11, Bcan,
Sike1, Gm5592, Dmac2l, Vps37d, Cfap45, Loricrin, Cyp3a41a, Usp17lc, Zfp687, Clic3, Brwd3, Glra3, Zfp652, Leng9, Zfp994, Snf8, Cpm, Cbx2, Entr1, Pld5, Crybb3, Usp45, Fam204a, Gm19965, Asb7,
Cldn15, Dio3, Pde3a, Klk1, Gm10644, Rora, Smtnl2, Ippk, Rab8a, Cdk2ap1, Srsf11, Mtres1, Serpinb1a, Fam20c, Slc39a11, Borcs5, Cdipt, A630095N17Rik, Whr1, Mtus2, Gsr, Mettl15, Slc5a11, Zcchc4, Sirpb1c,
Ddx52, Nfic, Exosc2, Nectin1, C3, Colgalt2, Jade1, Dpy19l2, Bloc1s4, Fah, Pabpc5, Myo1d, Scgb1b2, Eif4a2, Exoc3l, Fbxo44, Radil, Tec, Tmem33, Fmo9, H2bc9, Adgra3, Vmn1r210, Usp33, Cplane1,
Gm19426, Zfp91, Ube2g1, Zfp763, Capn1, Ing2, Tmbim4, Il18r1, Rabggta, Slc49a4, Or4f7, Ccdc121rt3, Cc2d2a, Cops2, Tmem37, Mif4gd, Mrs2, Nat8f3, Senp3, Ifit2, Plekha7, Or7g20, Diaph3, Hoxb4, Rfng,
Pcnx3, Ogg1, Smg6, Malrd1, Cdnf, Nuak2, Ighv5-2, Cdc42ep3, Zfp689, Scmh1, Atp8a1, Eml4, Aoc3, Kif26a, Ank1, Slc35f6, Rnf139, Cep104, Ubald1, Abhd16a, Cd53, Zfp324, Samd5, Gsx2, Cpsf3,
Dnm1l, Blm, Wdr31, Nek8, Tprn, Gp1ba, F930015N05Rik, Clp1, Tspan9, Skap2, Ppm1n, Pwp1, Tlcd1, Tmem119, Mbd2, Neb, Mrpl39, Cdhr18, Tnnt1, Krt9, Or10ag2, Cops3, Cacna2d3, Or2w1, Tcf15,
Fgfrl1, Map3k10, Gnl2, Ror2, 2210418O10Rik, Nod2, Ptgfr, Dlk1, Srgap1, Spata20, Rnf25, Apbb3, Fdft1, Kars1, Rab5a, Fuca1, Pik3cb, Ptprj, Tspan1, Abcb10, Klhl31, Rab9, Reps1, BC053393, Evc2,
Ddt, Mpi, Hck, Parg, Il23r, Stag3, Cyp2j9, Vps18, Vmn1r232, Sh2b1, Ins2, Ninj1, Mgat4f, Matr3, Tmem131l, Psmc6, Henmt1, Prmt6, Atp9a, Parp12, Pcdhb21, Gskip, Lhx4, Cpa4, Or8k3b,
Or1d2, Phyhip, Cep41, Rsph4a, Ugt1a6b, Qtrt1, Stoml1, Klc3, Krtap26-1, Entpd1, Or2z8, Gsdmc4, Pcgf1, Srsf12, Uqcc4, Dok1, Pramel26, Or9s15, Tnfrsf9, Arhgap24, Acsbg1, Cd244a, AW554918, Gldn, Slc25a43,
Snrpe, Arl3, Golm1, Col12a1, Katna1, Or6z7, Rpl30, Ift172, Adi1, Epb41l4b, Rasgrp4, Gramd2a, Cdk19, Mgat1, Luzp2, Pawr, Comtd1, Snx2, Foxr1, Slc27a6, Cox5b, C1s1, Or51f5, Sgip1, Rdx,
Tmem60, Glb1l, Cdkn2d, Fkbp14, Cxcl11, Man1a, Itgav, Fam131c, Fubp1, Vmn2r9, Ighv15-2, Sc5d, Auh, Ptpra, Or10p1, Slc7a7, Obox1, Dvl1, AU041133, Nos2, 4930519P11Rik, Slc16a12, Kat2b, Or4x6, Nfix,
Slc39a6, Spaca4, Krtap4-26, Xrn1, Epc2, F11r, Or1ak2, Sec23ip, Gbp8, Ubxn2b, Ift88, Cox7a2, Npnt, Adam10, Proser1, Gemin8, Uprt, Cdk2ap2, Prrg4, Exosc3, Gm28038, Rhobtb1, Cyp2c40, Glb1, 1700113H08Rik,
Trappc5, Trp53bp2, Ebf2, Serbp1, Nid2, Hook1, Elfn2, Nudcd1, C2cd5, Ppil4, Dynap, Pstpip1, Zfp839, Chat, Pskh1, L1cam, Wdr12, Loxhd1, Ifrd1, Cnep1r1, Or8b57, Cbll1, Slc15a5, Kcnip2, Rnf7,
Jade2, Atoh8, Fer1l6, Gm7347, Cpb1, Scn4a, Ech1, Kif13a, Adcy3, Cdk5, Mmab, Irx6, Senp6, Hspa5, Dthd1, Atg13, St8sia2, Fmo1, Fbxw10, Cers5, Cyp8b1, Mettl4, Mcu, Sh3bp2, Or8k22,
Nipal4, Gm7361, Fam50b, Hps3, Ncoa6, Nudt2, Ppp1cc, Usp13, Lce1a1, Rbfox2, Clpx, Alad, Gm20403, Mcm10, Ndufb4, Phox2a, Zmat2, Mc5r, Hnrnpl, Btnl9, Zfp874a, Cd46, Tmem9b, Igkv4-70, Lce1j,
Tsc22d4, Eif3k, Ctsb, Gsta1, Apcs, Pmp22, Rbm4b, Col9a1, Fam133b, Kmt2a, Icos, Mfhas1, Arf4, Arfgef1, Fbxo39, Usp15, 9230106D20Rik, Vav1, Epha4, Myo1b, Mkrn3, Atp1b2, Fibp, Mreg, Naprt,
Ugt2b36, Senp8, Sh2d5, Agl, Rdh9, Eef2, Timm22, Or5b102, Rassf8, Dnajc1, Trank1, Asap3, Ahsa2, Prmt5, Uap1l1, Prickle2, Rfx7, Ccdc191, Loxl2, Higd1a, Znrf4, Gga3, Hars1, Myrfl, Med8,
Sybu, Ngrn, Lrrfip1, Ankrd24, Psmg1, Tssk6, Tas2r119, Ascc1, H2ax, Shroom1, Rgp1, Cst5, Pde5a, Ilf2, Serpinb6a, Spn, Tm2d3, Brk1, Tmem50a, Notch1, Krt5, Kcnh8, Tmem171, Rictor, Ythdf1,
Zfp128, Emp1, Vmn2r65, Alox12e, Dph6, Blcap, Dsc3, Atp8b4, Clec4a1, Ficd, R3hdm1, Ceacam5, Pinx1, Prl2c5, Ngef, Accsl, Or9s23, Sdr16c5, Prpf38a, Nbea, Ildr2, Nae1, Dyrk4, Cngb1, Or5d44,
Mbd3l1, Msh5, Tmprss11a, Dennd2c, Nedd4, Arhgap15, Tubb2a, Adgrf3, Myf5, Gstcd, Cdh10, Osbpl10, Hspa1l, Acy3, Sigmar1, Tmem186, Shisa2, Wdr77, Krt90, Rgs1, Usp48, Slc9a3, Btg4, Cfap44, Akr1c14,
Ctsc, Dpysl3, Aass, Zup1, Jagn1, Emc1, Polr2a, Slc2a12, Zeb2, Slc52a2, Mcts1, Cyb5r1, Polr2b, Adam11, Dtna, Tkfc, Pappa2, Ift56, Lct, Acyp2, Pros1, Wfdc21, Cdh18, Zfp945, Cdc25c,
Ube3b, Mep1b, Sprr2e, Gm10945, Prcc, Adamtsl1, Spint2, Spred2, Mrpl4, Fntb, Or4c11c, Pcdh9, Zfp511, Sec61bl, Bloc1s3, Lats2, Igf2r, Vmn2r1, Hoxb8, Pttg1ip2, Lrrc3c, Vmn2r24, Bhlhe22, Slc35f2, Sipa1l2,
Ncor2, Zfp560, Rnaseh2c, Gk5, Vamp3, Lgals3, Atp1b3, Ctif, Tacc3, Ddx4, Msx3, Fndc3a, Wnk2, Kmt5a, Ranbp3, Washc1, Limd1, Atp6v0a2, Glyctk, Tuft1, Slco4a1, Lonp2, Akt3, Clk1, Fgf13,
Acvr2a, Sdc1, Slc49a3, Dhrs7, Anapc15-ps, Zfp688, Kdm4c, Nrm, Kansl1, C9, Pan3, Mblac2, Dip2a, Unc5c, Atp8b5, Gapt, Skic3, Lbhd1, Cd200r1l, Art3, Ghdc, Kynu, Ldaf1, Zfp523, Rag2,
Avpr1a, Gga1, Tcp10b, Acot8, Mlh3, Txndc5, Cog2, Dcun1d3, Or1ad8, Ptpn23, Garin1b, Brat1, Zfp459, Dpp6, Drd2, Proz, Kctd13, Dpm1, Elof1, Celf4, Fam110c, Or55b3, Zfp976, Map3k9, Qrfpr,
Tgfbr2, Zfpm2, Msrb3, Trpm1, Tmt1a2, Rps29, Gabrp, Grk3, Dhrs2, Smoc1, Cby2, Tomm20, Or5ac20, Ublcp1, Tnfrsf22, Crocc, Il20ra, Tacstd2, Ccdc136, Ndrg2, Alpi, Ugt2a2, Jmjd6, Adarb1, Or2ag19,
Cripto, Wdr35, Cfap119, Jarid2, Zfp27, Mark2, Atf1, Serpine2, Ehmt1, Xrcc1, Glcci1, Cd1d2, Uckl1, Tgm2, Or5p53, Gm20518, Lilrb4b, Dkk1, Krt71, Gtf3c3, Ralgapb, Ak5, Ppef2, Zswim6, Ddx11,
Tgm4, Dnaaf8, Chrna5, Chek1, Rdh8, Necap2, B4galt6, Ccdc54, Mgat5, Fadd, Or4k15b, Pcdh11x, Zfp946, Rfx5, Fam149b, Ppp1r36dn, Srrd, Ndufc1, Runx2, Iqub, Or52d13, Cplane2, Islr, Nploc4, Neto2,
Cp, Fsbp, Ppia, Nup107, Gpr55, Irak1bp1, Calb1, Dnm2, Rab18, Ripor1, Lalba, Cbs, Ephb2, Smim23, Gm12886, Stmnd1, Polr2k, Ndst4, Adss2, Lao1, Barhl1, Igkv12-46, Tbl2, Mrps31, Anxa7,
Hdhd2, Ei24, Pdia3, Gngt2, Lefty1, Ptpn18, Slc47a2, Rnf214, Pcyox1, Lmo7, Hectd3, Lgals2, Cd2bp2, Sik1, Kif12, Elovl1, Mab21l3, Furin, Prpf19, Speer4c2, 4930579F01Rik, Or12j3, Camkv, Ccdc82, Mtmr11,
Pcdhgb1, Dscc1, Socs7, Prr23a3, Or52ac1, Has3, Grik1, Sycp2, Ajap1, Thop1, Mzf1, Mtf1, Emp2, Irx5, Keg1, Cldn16, Trmt13, Cenpv, Mpzl3, Mlec, Insr, Pde6c, Cer1, Etfa, Bsdc1,
Zfp941, Fkbp2, Rit1, Zdhhc24, Tnfrsf10b, Cimap1d, Dennd4b, Pdzd9, Csgalnact2, Tagln3, Gm136, Kcnj8, Elp1, Rsf1, Psme1, Ppp1r9a, Cnnm1, B930094E09Rik, Pde8b, Porcn, Nrbp1, Itgb6, Abat, Prrg2, Mob3c,
Mtx3, Fscn1, Cfb, Gm826, Cd47, Hacd4, Rftn1, Pgam1, Zfp14, Tulp2, Vmn2r82, Dppa5a, Tank, Plxdc2, Rnf113a1, Mknk1, Bbs9, Ccdc93, Atg9b, Atp1a1, Hdac5, Ankrd65, Ccdc25, Ifngr1, Nnmt,
Chil5, Xrcc6, Rps15, Kpna6, R3hdm2, Nup155, Cmpk2, Galnt16, Rab17, Klc1, Polr2c, Bcas3, Nipsnap3b, Edc3, Cyb5a, Coro1c, Isg20, Gab2, Ergic2, Slc17a8, Nes, Srrm3, Phyhipl, Gm2a, Pla2g2c,
Ass1, Npy6r, Arl5a, Gm21970, Cmklr2, Ext2, Cdh9, Psmd9, Gpatch2, Adh5, Kif4, Smim7, Ppp2r5e, Naa25, Gem, Nck2, Atp6v0c, Slc22a6, Mfge8, Rnf170, Lrtm1, Tbck, Akr1b10, Scn5a, Cdh13,
Lfng, Nudcd2, Gpbp1l1, Gid8, Tmem161a, Apc, Abca13, Plek2, Adh1, Lrrc15, Rapgef3, Borcs6, Elf5, Dhrs3, Ppp1r12c, Slc22a22, Tigd3, Sms, Fam114a2, Aktip, Vangl1, Vstm4, Ap4m1, Fstl5, Ranbp1,
Sypl1, Cxcr4, Trim56, Gbf1, Tmem210, Ncs1, L3mbtl2, Carhsp1, Nup37, Zfp990, Spats1, Eps8l3, Bcl6, Cgref1, Mcur1, Gnaq, Wfdc8, Tmem216, Hif1a, Rundc3a, Retreg3, Ccr9, Vps37c, Or11h7, Or10ah1-ps1,
Or6c88, Or5g9, Uba3, Izumo1r, Glrp1, Mc3r, Supt4a, Arhgef9, B3galt1, Igkv15-103, Gbp5, Speer4a2, Or5p59, Cdc45, Or8h9, Mmp17, Cfl1, Slc22a19, Slc8a1, Or9i1b, Tnrc18, Itih2, Idh2, Ca14, Slc24a3,
BC035044, Atxn10, Rps8, Rsbn1l, Chst1, Sapcd2, Fbln5, Col6a5, Swap70, Setd5, Ifi209, Or5b21, Tshz2, Myo1c, Troap, Srf, P2rx4, Snx6, Barhl2, Kbtbd11, Sh3bgrl3, Map4k2, Pax6, Ifnl3, Fam171a1,
Cdc123, Prr15l, Megf6, Etv4, Grina, Nfatc2ip, Appbp2, Prkag1, Bglap, Or2ab1, Lmntd1, Snrnp200, Fads2b, Spg11, Urb1, Tubgcp4, Akirin2, Fra10ac1, Dmac2, Gkap1, Mrpl1, Bckdhb, Or2v1, Aadac, Vma22,
Rapgef6, Mllt6, Nifk, Pcdh12, Vmn2r100, Enpep, Secisbp2l, Fech, Or6c216, Ly6g, Or5ac16, Lrrn4, Tbc1d32, Mrc2, Tet3, Bmp15, Vipas39, Specc1l, Fanci, Mapk1ip1l, Srsf10, Calhm2, Csf1, Dars2, Zfp428,
Dyrk1a, Ubox5, Psmd14, Lsm14b, Traf3ip2, H2-T22, Mark4, Arhgap8, En1, Dusp14, Mob4, Ephb1, Psmd7, Sctr, Mtmr1, Cdh7, Sugp2, Cckbr, Acot9, Khdrbs2, Adam19, Ptf1a, Arhgef25, Entrep1, Hint1,
Utp20, Scube2, Tnip3, Arid5a, BC024978, Tppp3, Rragd, Th, Minpp1, Oca2, Capn9, H2ac23, Samd12, 2410002F23Rik, Cd207, Smo, Cchcr1, Adgrf4, Necap1, Pigb, Scn1a, Plekha8, Siglecl2, Cd209b, Vax2,
Prickle4, Sephs1, Aplnr, Hacd1, Zfp992, Cfap20dc, Krt25, Pcnt, Rbms3, Pde4b, Or4s2b, Atpsckmt, Zfp143, Dclk3, Ubr4, Igsf9b, Arl4a, Tsc1, Lsp1, Gatb, Diaph2, Vmn2r89, Zfp984, Slc10a2, Ggt5,
Kcnj5, Pfdn4, Calcb, Orai3, Klrb1, Kcnk2, Map7, Wnt11, Stk38, Tob2, Mms19, Zfp882, Mfap3, Lrrc75b, Pold1, Ttf1, Tex2, Psd2, Chst7, Lrrc36, Rab43, Cdcp1, Fut8, Aff1, Inpp5a,
Ube2d3, Cd34, Sult2a4, Slc16a7, Trappc4, Il27, Vmac, Vmn1r83, Aplf, Vegfb, Rnase4, Tbpl1, Plekhg3, Wdr48, Mfsd6, Zfp598, Cacna1a, Ing5, Slc25a40, Wipi2, Slco1b2, Rgn, Or7e169, Sfxn2, Cd1d1,
Slc30a6, Slc6a11, Sdc4, Ptdss2, Rps6kc1, Exoc2, Fyn, Mss51, Septin12, Bzw1, Pym1, Clip2, Nsa2, Mtfr1, 4921528I07Rik, Ddc, Fancg, Col22a1, Fkbp15, Kcnk5, Cog6, Gak, Capza2, Catip, Pglyrp4,
Arsg, Tm9sf1, Tdrkh, Vmn1r27, Rps28, Gbp9, Akp3, Aqp4, Txnip, Msh3, Chd6, Kcnc1, Or13a22, Or13a26, H2-M10.3, Ppan, Sphkap, Uqcc3, Odad4, Invs, Rnf38, Gm12258, Slc17a6, Chd8, Tango6,
Pcp4l1, 4933421I07Rik, Pip5k1c, Osgepl1, Ophn1, Or9k7, Plod2, Ssh1, Slc2a6, Cry2, Plin5, 3110001I22Rik, Adgrg4, Ddx49, Pars2, Gas2, Kdm4d, Zfp445, Usp38, Erp44, Mgat4d, Krt17, Tti1, Ptger4, Eif3j2
